postsynaptic specialization of symmetric synapse (GO:0099629)
Mus musculus, miEAA, GO Annotations indirect mature

microRNAs (11):
mmu-miR-362-3p, mmu-miR-377-3p, mmu-miR-2136, mmu-miR-466f-3p, mmu-miR-466i-3p, mmu-miR-329-3p, mmu-miR-342-3p, mmu-miR-466m-3p, mmu-miR-466o-3p, mmu-miR-136-5p, mmu-miR-466q
